fibrous ring of heart morphogenesis
Rattus norvegicus, Gene Ontology annotations

The developmental process by which a fibrous ring of heart is generated and organized.

Identifier: GO:1905285
Synonyms: anulus fibrosus of heart morphogenesis
Parent terms: is a tissue morphogenesis
Aspect: biological process
Evidence codes: IEA electronic annotation; ISO sequence orthology

Genes annotated directly (1):
- Bmpr1a (bone morphogenetic protein receptor type 1A): involved in, IEA; ISO
